Organism: Homo sapiens
Source: ChEA3 tissue library, fibroblast
Content: genes co-expressed with the factor in samples of this tissue

Co-expressed genes (300):
BIRC6, CLASP2, MATR3, HERC1, ZBTB37, UBR5, MYT1L, SBF2, NRSN1, KIF5C, PHF3, CEP85L, RALGAPA1, DICER1, APC, KIDINS220, RANBP2, DST, SYNE1, ZC3H6, FOXK1, TET2, FAT3, RLF, CSRNP3,
KDM5B, RUFY3, BLTP1, KMT2C, BCL2L1, MYCBP2, MED13, KMT2A, TTBK1, SF3B1, PCDHAC1, TAOK1, GPRIN3, IGF1, PPM1L, ZNF91, NCOA1, AKAP9, TNRC6B, DCLK1, CRY2, ALMS1, WDFY3, GRM5, NBEA,
XPR1, RLIM, ZDBF2, KRTAP5-2, KIF1B, KIF1A, RGPD5, SPG11, ANKRD17, BRWD1, DUSP26, PIK3R1, FBXO21, RBM15, LMTK2, SEPTIN3, RIMBP2, CNTN1, LRBA, CEP350, HLF, SRGAP3, ZNF776, SNAP91, ZNF609,
NCAM2, RRAGD, CHD8, SNAP25, R3HDM2P1, DDX6, AVL9, SYP, SCAMP5, NSD1, RMND5A, CELF1, FBXW7, HECTD1, SPTBN1, ASH1L, CAND1, TMOD2, HELZ, SCAF8, CAMK4, MGAT4C, PEG10, BRAF, AC012078.2,
TCF20, DUSP8, ITPR1, CYFIP2, KLHL11, ABCD2, PCSK1N, DOCK3, TRIM9, HAPSTR1, HSPA4L, PCM1, GTPBP1, RGPD8, ATP8A1, GIGYF2, MTCL3, VPS13D, PHC3, VAV3, UTRN, CLCN4, TULP4, RARB, RORA,
MIA3, CCNL2P1, ADGRB3, REV3L, NAP1L2, RC3H2, RAPGEF4, MAP3K10, LNPEP, BDP1, ZNF329, DLX1, NRXN2, BLOC1S6, TBC1D8B, ARHGEF12, COL25A1, SECISBP2L, CLTC, TMEM45A, YTHDC1, DDX17, ATF7IP, WAC, PCLO,
SLC23A2, ROBO1, SFPQ, LRIG2, LRP1B, GRK3, ZNF844, NOL9, PUM1, SLC8A3, ANK2, ADGRL1, NRXN1, ADCY1, DLG2, PANK3, SMG1P1, AEN, GDF11, FBXL21P, ATRNL1, FEM1B, EFNA3, VPS13C, SCRT1,
HS6ST3, CHD9, NOPCHAP1, UBN2, ARFGEF1, DLX2, ZMYM2, HEATR5B, ATM, NCAM1, PODXL2, PTPN4, SYT1, NBAS, MIPOL1, BRSK1, STMN4, KIAA1328, BAZ2B, DYRK1A, PPARGC1A, NF1, ZNF274, SLC4A10, JMY,
RRM2B, ZFR, PLEKHA5, TRIM33, MTOR, TUT4, ATAD2B, RALGAPB, GRIA2, AFF4, LMTK3, CPEB4, KIAA0513, RABEP1, KPNA5, ZBTB20, CDS2, KBTBD11, GAPVD1, GOLGA2P7, RP3-403A15.5, HIVEP2, SP4, PPP2R2B, THSD7A,
ITM2A, CHD6, ENHO, TNKS, HOMER1, DMXL1, SLAIN1, BTAF1, KALRN, PLCG2, RPAP2, ZNF8, BRINP1, SBNO1, ZNF385D, ADAM22, EIF4B, CEP120, ZNF462, HECTD4, POMK, OLFM3, MAP3K9, PRRC2C, SMG1,
SHPRH, FOXO6, BMF, NCOR1, ASTN1, CLASP1, DUX4L8, FAM171A2, NLK, INTU, DTX3, MIER3, POU2F1, NELL2, JMJD1C, TRIL, RIMS2, SFMBT2, RYR2, NSG2, ZNF292, CTNNB1, DYRK2, SETX, ZNF562,
NDUFS1, PATJ, DDX24, UBR4, CDS1, ARHGEF9, BRSK2, ZNF460, ZFAT, PPFIA2, HNRNPC, ITPR2, TPR, ZNF608, BPTF, CHST11, NUFIP2, CPNE4, AP000769.1, NEDD4, SLF2, LCOR, CDK5R2, REPS1, AKAP11

Transcription factor: MGA (MAX dimerization protein MGA)
